Set: PMC3870072 F4
Species: Homo sapiens
Database: Enrichr library PFOCR Pathways 2023
Study: PMC3870072
Set type: genes read from a pathway figure of a published paper
Resource: https://pfocr.wikipathways.org/

Genes (47):
- ABCC2 (ATP binding cassette subfamily C member 2)
- ARHGEF1 (Rho guanine nucleotide exchange factor 1)
- BCR (BCR activator of RhoGEF and GTPase)
- BLNK (B cell linker)
- DYRK3 (dual specificity tyrosine phosphorylation regulated kinase 3)
- E2F3 (E2F transcription factor 3)
- EBP (EBP cholestenol delta-isomerase)
- FDPS (farnesyl diphosphate synthase)
- FOSB (FosB proto-oncogene, AP-1 transcription factor subunit)
- GSK3A (glycogen synthase kinase 3 alpha)
- GSK3B (glycogen synthase kinase 3 beta)
- HGF (hepatocyte growth factor)
- HLA-B (major histocompatibility complex, class I, B)
- HOXA10 (homeobox A10)
- HOXB1 (homeobox B1)
- HRAS (HRas proto-oncogene, GTPase)
- ILK (integrin linked kinase)
- JUN (Jun proto-oncogene, AP-1 transcription factor subunit)
- MAP3K3 (mitogen-activated protein kinase kinase kinase 3)
- MMP26 (matrix metallopeptidase 26)
- MMP7 (matrix metallopeptidase 7)
- MTA1 (metastasis associated 1)
- MTA2 (metastasis associated 1 family member 2)
- NEUROD6 (neuronal differentiation 6)
- NKD1 (NKD inhibitor of Wnt signaling pathway 1)
- PML (PML nuclear body scaffold)
- PPP2R2A (protein phosphatase 2 regulatory subunit Balpha)
- PRMT1 (protein arginine methyltransferase 1)
- PRX (periaxin)
- RARA (retinoic acid receptor alpha)
- RGS18 (regulator of G protein signaling 18)
- RPE65 (retinoid isomerohydrolase RPE65)
- RPS19 (ribosomal protein S19)
- RPS25 (ribosomal protein S25)
- RPS27 (ribosomal protein S27)
- RPS3 (ribosomal protein S3)
- SHC3 (SHC adaptor protein 3)
- SIN3A (SIN3 transcription regulator family member A)
- SLC14A2 (solute carrier family 14 member 2)
- SLC18A3 (solute carrier family 18 member A3)
- SP1 (Sp1 transcription factor)
- SP3 (Sp3 transcription factor)
- TAP1 (transporter 1, ATP binding cassette subfamily B member)
- TOP2B (DNA topoisomerase II beta)
- TRRAP (transformation/transcription domain associated protein)
- USP34 (ubiquitin specific peptidase 34)
- ZAP70 (zeta chain of T cell receptor associated protein kinase 70)
